Organism: Homo sapiens
Source: Harmonizome dataset NURSA Protein-Protein Interactions
Set type: interacting protein
Association: protein-protein associations by co-occurrence of proteins in complexes recovered using IP-MS
Measurement: protein complex by immuno-precipitation followed by mass spectrometry

Genes (12):
- CA9 (carbonic anhydrase 9)
- TUBB2B (tubulin beta 2B class IIb)
- STK17A (serine/threonine kinase 17a)
- RLF (RLF zinc finger)
- GOLGB1 (golgin B1)
- ACTBL2 (actin beta like 2)
- TAOK1 (TAO kinase 1)
- PIGA (phosphatidylinositol glycan anchor biosynthesis class A)
- AKAP13 (A-kinase anchoring protein 13)
- NAGK (N-acetylglucosamine kinase)
- ARHGEF12 (Rho guanine nucleotide exchange factor 12)
- FLAD1 (flavin adenine dinucleotide synthetase 1)

Gene list: ACTB
actin, beta. This gene encodes one of six different actin proteins. Actins are highly conserved proteins that are involved in cell motility, structure, and integrity. This actin is a major constituent of the contractile apparatus and one of the two nonmuscle cytoskeletal actins. [provided by RefSeq, Jul 2008] (NCBI Entrez Gene Database, 60)
Link: http://www.ncbi.nlm.nih.gov/gene/60
